Organism: Gallus gallus
Source: Gene Ontology annotations
Aspect: biological process
Evidence codes: IEA electronic annotation

Genes annotated directly (1):
- SLC4A11 (solute carrier family 4 member 11): involved in, IEA

GO term: borate transport
The directed movement of borate into, out of or within a cell, or between cells, by means of some agent such as a transporter or pore. Borate is the anion (BO3)3-; boron is a group 13 element, with properties which are borderline between metals and non-metals.
Identifier: GO:0046713
Parent terms: is a inorganic anion transport
Child terms with annotated genes: borate transmembrane transport (1)
